microRNA set: GO0031648 protein destabilization
Species: Homo sapiens
Database: miEAA, miRWalk GO mature

microRNAs (71):
- hsa-let-7b-5p
- hsa-let-7c-5p
- hsa-let-7e-5p
- hsa-let-7g-5p
- hsa-miR-1-3p
- hsa-miR-100-5p
- hsa-miR-101-5p
- hsa-miR-103a-3p
- hsa-miR-106a-5p
- hsa-miR-10a-5p
- hsa-miR-10b-5p
- hsa-miR-124-3p
- hsa-miR-125b-5p
- hsa-miR-128-3p
- hsa-miR-132-3p
- hsa-miR-138-5p
- hsa-miR-143-3p
- hsa-miR-145-5p
- hsa-miR-148b-3p
- hsa-miR-153-3p
- hsa-miR-155-5p
- hsa-miR-15a-5p
- hsa-miR-16-5p
- hsa-miR-181a-5p
- hsa-miR-181b-5p
- hsa-miR-181c-5p
- hsa-miR-183-5p
- hsa-miR-186-5p
- hsa-miR-18b-5p
- hsa-miR-192-5p
- hsa-miR-193b-3p
- hsa-miR-199a-5p
- hsa-miR-19b-3p
- hsa-miR-20a-5p
- hsa-miR-20b-5p
- hsa-miR-215-5p
- hsa-miR-216a-5p
- hsa-miR-217-5p
- hsa-miR-23b-3p
- hsa-miR-24-3p
- hsa-miR-25-3p
- hsa-miR-26b-5p
- hsa-miR-296-3p
- hsa-miR-32-5p
- hsa-miR-320a-3p
- hsa-miR-331-3p
- hsa-miR-335-5p
- hsa-miR-340-5p
- hsa-miR-342-3p
- hsa-miR-34a-5p
- hsa-miR-3929
- hsa-miR-423-5p
- hsa-miR-424-5p
- hsa-miR-449a
- hsa-miR-449b-5p
- hsa-miR-450a-5p
- hsa-miR-455-3p
- hsa-miR-484
- hsa-miR-504-5p
- hsa-miR-505-5p
- hsa-miR-520h
- hsa-miR-605-5p
- hsa-miR-615-3p
- hsa-miR-7-5p
- hsa-miR-769-3p
- hsa-miR-874-3p
- hsa-miR-877-5p
- hsa-miR-9-5p
- hsa-miR-92a-1-5p
- hsa-miR-92a-3p
- hsa-miR-93-5p
